# retroelements

Organism: Homo sapiens
Source: Harmonizome dataset GeneRIF Biological Term Annotations
Set type: biological term
Association: gene-biological term associations from literature-supported statements describing functions of genes
Measurement: association by literature curation

Genes (7):
AICDA APOBEC3G APOBEC3H DNMT3A DNMT3L MOV10 TRIM28
